Organism: Homo sapiens
Source: Orphanet rare diseases and associated genes

Associated genes (1):
- B4GALNT1 (beta-1,4-N-acetyl-galactosaminyltransferase 1): disease-causing germline mutation(s), PMID:23746551

Disease: Autosomal recessive spastic paraplegia type 26
Autosomal recessive spastic paraplegia type 26 (SPG26) is a rare, complex type of hereditary spastic paraplegia characterized by the onset in childhood/adolescence (ages 2-19) of progressive spastic paraplegia associated mainly with mild to moderate cognitive impairment and developmental delay, cerebellar ataxia, dysarthria, and peripheral neuropathy. Less commonly reported manifestations include skeletal abnormalities (i.e. pes cavus, scoliosis), dyskinesia, dystonia, cataracts, cerebellar signs (i.e. saccadic dysfunction, nystagmus, dysmetria), bladder disturbances, and behavioral problems. SPG26 is caused by mutations in the B4GALNT1 gene (12q13.3), encoding Beta-1, 4 N-acetylgalactosaminyltransferase 1.
Identifier: ORPHA:101006
Parent terms: is a Autosomal recessive complex spastic paraplegia; is a Rare syndromic intellectual disability without multiple congenital anomalies/dysmorphic syndrome
